# epithelial tube morphogenesis (GO:0060562)

Organism: Drosophila melanogaster
Source: FlyEnrichr library GO Biological Process GeneRIF
Set type: genes linked to the term through PubMed papers that mention both

Genes (17):
yki, Diap1, shi, Rab9, exp, Idgf6, serp, Fas3, Btk, Idgf4, tnc, obst-A, Idgf2, Idgf1, Pax, ttk, mirr
